# MP_DECREASED_CIRCULATING_GLUCOSE_LEVEL

Organism: Mus musculus
Source: MSigDB 2026.2.Mm, Mammalian Phenotype Ontology

less than the normal concentration in the blood of this major monosaccharide of the body; it is an important energy source

Members (681):
4930563E22Rik, Abca7, Abcb4, Abcc5, Abcc8, Abcc9, Abcg1, Abhd11, Abhd16a, Abhd5, Acacb, Acadl, Acadm, Acads, Acadvl, Acap1, Acot11, Acsl5, Acsm2, Acss1, Actb, Adad2, Adar, Adcy3, Adcyap1,
Adgra1, Adora2b, Adra2a, Agl, Agpat1, Akap9, Akr1b8, Akr1d1, Akt2, Alg2, Alkbh7, Ap1m2, Ap1s2, Ap4e1, Apmap, Apoa2, Apoe, Aqp7, Arf2, Arhgap17, Arhgef10, Arid1b, Arpc5l, Arrdc3, Arv1,
Arx, Asxl1, Atf4, Atp13a3, Atp5mk, Atp8a2, Atp8b1, Atr, Atrip, Atxn2, AU021092, Avpr2, Bach2, Bag3, Baz1b, Baz2a, Baz2b, Bcat2, Bcs1l, Bhlhe40, Bivm, Bmal1, Brd2, Brpf3, Bscl2,
Bub1b, Bud23, Bzw2, C1qa, C1qtnf5, C1qtnf7, C3, Cacna1b, Cacna1c, Cacna1s, Cacna2d3, Camk1, Camsap3, Cast, Cblif, Cbx5, Cbx6, Ccdc120, Ccdc57, Ccdc88b, Ccl25, Cd300e, Cd36, Cd5l, Cdc20,
Cdh23, Cdk5rap1, Cdkal1, Cdo1, Cdv3, Cebpa, Cebpb, Cenpo, Ces1d, Ces1g, Chn1, Chp2, Chrm3, Cidec, Cimip6, Ciroz, Clcn1, Clcn3, Cldn12, Cldn13, Clic5, Clpp, Clstn3, Clu, Cluh,
Clvs1, Cnot3, Col18a1, Col1a1, Coq8b, Cpb1, Cpe, Cpt1a, Crbn, Creb3, Creg2, Crtc2, Cry1, Csnk2a2, Ctsa, Cxcl14, Cxcl9, Cyb561, Cyb5r3, Cybc1, Cyth3, Dbh, Dcun1d3, Decr1, Defb20,
Dennd5b, Derl2, Dgat1, Dgat2, Dgkd, Dguok, Dhtkd1, Dhx30, Dlgap4, Dlk1, Dnaja4, Dnajb3, Dnajb9, Dnmt3a, Dsc3, Dsg2, Duoxa2, Dusp4, Dynll1, E2f1, Edn2, Efna4, Egfem1, Ehf, Eif2b5,
Eif2s1, Eif4ebp1, Eif4g2, Elmo1, Elmod1, Emc10, Eml1, Enc1, Enpp5, Entpd5, Epb41l4a, Epg5, Ephb4, Epm2a, Epm2aip1, Erc1, Ercc1, Esr2, Evi5, Exoc3, Exoc6, Exoc6b, Faah, Fabp3, Fabp4,
Fabp5, Faf1, Fah, Fam217b, Fastkd5, Fbp1, Fbxl19, Fbxo10, Fbxo2, Fbxo30, Fgd5, Fgf21, Fgf23, Fgfr2, Fhip1b, Fmo5, Foxa1, Foxa3, Foxi2, Foxo6, Fstl1, G6pc1, G6pc2, Gabra2, Gatm,
Gbe1, Gc, Gcdh, Gcgr, Gck, Gga1, Gga2, Gga3, Gh, Ghr, Ghrh, Ghrhr, Ghrl, Ghsr, Gimap6, Gk, Gkn2, Glmp, Gls2, Gnao1, Gnas, Gnmt, Golt1a, Got1, Gpat3,
Gpc3, Gpc4, Gpr68, Gpr82, Gramd1c, Gsk3a, Gsk3b, Gstm6, Gt(ROSA)26Sor, Gtpbp10, Gys2, H13, H6pd, Hacd2, Hadh, Hadha, Hadhb, Hc, Hecw1, Hells, Helz2, Herc1, Hibadh, Hif1an, Hltf,
Hmgb1, Hoxc12, Hpse2, Hsd11b1, Hsd17b1, Hsf1, Hsf2, Hsf2bp, Htr2c, Htr7, Hyal3, Hyal6, Ift88, Igf1, Igf2bp2, Ikbke, Il10rb, Il2ra, Impact, Inhba, Inpp5k, Inppl1, Ipo11, Ipp, Iqce,
Irf8, Irgm1, Irs1, Irs4, Irx3, Itch, Itga11, Itga8, Itgb8, Itprid2, Izumo1r, Jade2, Jak1, Jam3, Jmjd4, Jund, Jup, Kcnb1, Kcnh6, Kcnip1, Kcnj11, Kif21a, Kl, Klf15, Klf16,
Klhl32, Klk14, Krt80, Lclat1, Lcn2, Lep, Lepr, Lipn, Lmna, Lpcat3, Lpin2, Lrp6, Lypla1, Macir, Macrod2, Magel2, Map3k1, Mapk13, Mapk14, Mapk15, Mapk8, Mark2, Mark3, Mark4, Mars2,
Masp1, Mbd5, Mboat4, Mc2r, Med11, Men1, Mep1a, Metap1, Mettl15, Mettl6, Mgat2, Mier1, Minar2, Mir184, Mir378a, Mkrn3, Mlx, Mlxipl, Mon1a, Mpp3, Mpv17, Mpz, Mrm3, Mrpl51, Mrps25,
Msi2, Mstn, Mtf1, Mtx2, Myo5b, Myo7b, Myorg, Nacad, Nadk2, Nampt, Ncoa1, Ncoa3, Ndrg1, Nek11, Nemf, Neurl2, Nfatc4, Nfe2l1, Nfe2l2, Nfic, Nlrp1a, Nme7, Nmur2, Nobox, Nos3,
Npc1l1, Npm3, Nqo1, Nr1h4, Nr2c2, Nrn1l, Nrxn1, Nsf, Nsun2, Nt5dc1, Nt5dc3, Nucks1, Nudcd3, Oasl2, Ocstamp, Ogt, Onecut1, Or10p1, Or12d17, Or4m1, Osm, Oxct1, P2rx2, P2ry14, Pank1,
Paox, Parvb, Patl1, Paupar, Pck1, Pcsk1, Pcsk2, Pdk4, Pdlim4, Pdyn, Pdzd2, Pfdn6, Pgam5, Pgr, Phip, Phkb, Phox2a, Phpt1, Pigc, Pik3r1, Pik3r2, Pitpna, Pitpnc1, Pitx3, Pkd2l2,
Pkn1, Pkn3, Plac9, Plpp4, Plpp7, Pnpla2, Pnpla7, Pnpla8, Poc1a, Polg, Pomgnt1, Pou2af3, Pou3f3, Ppara, Ppard, Ppargc1a, Ppm1a, Ppp1r35, Ppp1r3b, Ppp3ca, Ppp5c, Pptc7, Prag1, Prkaa2, Prkab1,
Prkab2, Prpf6, Ptf1a, Pthlh, Ptp4a3, Ptpn1, Ptpn11, Pus7, Pygl, Qsox1, Rab11fip5, Rab39b, Rad21l, Rad51ap1, Rap2b, Rapgef3, Rapgef4, Rasa1, Rasa3, Rbm39, Rbm6, Rbp1, Retn, Retreg3, Rexo2,
Rfx7, Rfxap, Rgp1, Rgs2, Rims2, Rin3, Rint1, Rmi1, Rnf10, Rnf115, Rnf213, Rnps1, Robo4, Rpa1, Rpap3, Rps6kl1, Rraga, Rras, Rrm2b, Rrp8, Runx3, Samd4, Sbf1, Scamp2, Scd1,
Scg5, Scube3, Sdha, Sec23b, Sec31a, Senp2, Sertad2, Setd4, Setd5, Sgf29, Sgk3, Sh3tc2, Sik1, Sik3, Sirt6, Sis, Slc12a1, Slc13a5, Slc17a9, Slc22a5, Slc24a5, Slc25a13, Slc29a3, Slc35d1, Slc37a4,
Slc38a2, Slc38a3, Slc39a8, Slc43a2, Slc46a1, Slc52a3, Slc5a1, Slc5a2, Slc6a6, Slc6a8, Smc5, Smg9, Sms, Snrk, Snrpn, Snx15, Socs7, Sod2, Sorbs2, Sox17, Sox21, Sp5, Spata7, Sphkap, Spns2,
Spock1, Spp1, Spry4, Sptb, Sptssa, Sptssb, Sqstm1, Srp9, Sstr5, St3gal5, Stim1, Stox2, Strn3, Stx18, Stx19, Stx6, Suco, Svep1, Syne3, Synrg, Sytl4, Tafa2, Tars3, Tbc1d1, Tbc1d4,
Tbr1, Tbx19, Tcerg1l, Tcf7l2, Tenm4, Tent5a, Tex101, Tex2, Tfap4, Tiparp, Tmem18, Tmem260, Tmem263, Tmem79, Tmt1b, Tmtc4, Tnf, Tnfaip3, Tnik, Tnip1, Tnks, Tnni2, Tox4, Tpo, Traf3,
Traj18, Trap1, Trex1, Trim39, Trim55, Trim56, Trip10, Trps1, Tspan13, Tspan18, Ttll10, Ttll6, Tubb4a, Tulp3, Twist2, Txnip, U2surp, Ubr1, Ucp2, Ucp3, Umod, Uprt, Ush1c, Usp15, Usp32,
Vax1, Vcpkmt, Vegfb, Vezt, Vgf, Vipr1, Vsig4, Vsig8, Vti1a, Wdr13, Wdr36, Wdr53, Wdtc1, Wfs1, Whrn, Wwox, Wwp1, Xaf1, Ydjc, Ywhab, Zbtb20, Zbtb22, Zbtb43, Zdhhc4, Zfand3,
Zfp219, Zfp503, Zfp558, Zfp595, Zfp961, Zmpste24

Exact source: MP:0005560
